Organism: Aspergillus nidulans FGSC A4
Source: Gene Ontology annotations
Aspect: biological process
Evidence codes: IBA biological aspect of ancestor

Genes annotated directly (3):
- ANIA_07062 (carotenoid oxygenase family protein): involved in, IBA
- ANIA_01704 (carotenoid oxygenase family protein): involved in, IBA
- ANIA_01643 (carotenoid oxygenase family protein): involved in, IBA

GO term: carotene catabolic process
The chemical reactions and pathways resulting in the breakdown of carotenes, hydrocarbon carotenoids.
Identifier: GO:0016121
Synonyms: carotene breakdown; carotene catabolism; carotene degradation
Parent terms: is a carotene metabolic process; is a terpene catabolic process
